Organism: Homo sapiens
Source: ChEA3 tissue library, heart
Content: genes co-expressed with the factor in samples of this tissue

Co-expressed genes (300):
SCRG1, HOXC9, SERPINB7, KCNK2, COL11A1, CHRNG, HOXC5, POSTN, FOXE1, XKR3, LCE3A, ACAN, MYMK, CHRNA1, SRY, HOXC4, MKX, HOXA5, IL26, IL20RB, EN1, RP11-255I10.1, SULF1, PRSS12, MOCOS,
Z69890.1, TGM5, ATF5, KRT34, PIWIL2, PLEKHG4, TGFBI, MMP3, GLB1L, SKAP2, COMP, C1QTNF3, ZG16B, COL12A1, MYOD1, NGEF, RP11-495P10.9, ABI3BP, AKR1B10, PTGFR, KCNJ9, AC009336.19, ASPHD2, SH2D4A, MYBPH,
LPAR1, RP11-310H4.6, MDGA1, FRG1CP, RP11-834C11.12, FSTL1, AC226119.4, ABHD4, CRLF1, EIF2S2, SCUBE3, RP11-443P15.2, ISLR, LOX, TRGV7, MFAP5, INHBA, HOXA2, KCNMA1, THEMIS, NLGN4Y, ARHGAP20, PTGER1, ATP10A, AARD,
PGRMC2, OSBPL3, ARHGEF35, ZSWIM2, GALNT12, CD248, PAPPA2, NQO1, RNASEH2CP1, DLX5, GPX8, GGACT, AKAP14, SNAI2, KRT14, ADTRP, ADGRA1, ARL4D, UNC93B3, ALG5, RP11-438L7.3, GCC1, SMIM14, RP11-49K24.6, SPARC,
MYOG, S1PR5, C12orf75, ZNF281, RP11-561B11.2, SRP72, BLOC1S2, PHEX, SERP1, SSTR1, GS1-393G12.13, SDC2, HTRA1, TMEM200A, PDLIM4, CATSPERH, SYNC, SCN9A, RP11-849F2.10, TXN, CCZ1, OLR1, SCN8A, ATP6AP2, PROSER2,
LTB4R2, GRAMD2B, FOXP3, NABP1, TEX36, TMEM79, TNIP3, METTL15P1, PFDN4, RNF39, BRF2, NLRP10, RP1-292B18.1, SYBU, BASP1, TLCD2, ZBED11, ADAMTSL1, DUX4L26, CLEC18B, GATC, VCF1, NAT1, ULBP1, FRG1BP,
AP000322.53, CH507-396I9.3, TMEM59L, KIRREL3, OR10A6, TMCO1, ACOT4, P2RY11, C6orf132, CEP15, RPP40, ITGBL1, RPS19, TFAP2A, APC2, SLC12A8, LRRC4C, AMZ2P1, KDELR2, PPP3CA, RPS6KA6, MESD, CCDC81, SPATS2L, CTBS,
RP4-583P15.15, RSPH9, RPS27L, NMI, SNRPB2, AC009245.3, MTATP8P1, SNX25, S100A10, DEGS2, IFT52, CNTD1, PGM3, CNIH4, TXNDC17, RP11-468E2.2, RPS27A, PABPC3, NALF1, RGS10, CALD1, GTF2H5, AC008522.1, MMP17, FAM114A1,
LRRC75A, NACA4P, GTF2IRD1P1, NKAIN4, SEC61B, SH2D7, FKBP7, POU5F1B, ATP6V1C2, CTSK, PSORS1C2, HOXA13, CCDC74BP1, RPL23AP57, RP11-290O12.1, ZIC4, ALCAM, SMURF2, TBCA, RSPO2, RP11-758I14.3, SSC5D, B3GNT4, RPL10AP6, NNMT,
ZBED2, VEGFC, ATG12, LRRC8D, NECTIN4, RP11-420L9.2, PWP1, CAPN12, CIMIP2A, MEDAG, DAB2, HOXD11, RNF182, RPL12P13, RPL17-C18orf32, MMACHC, AP000568.2, CLDN10, DDTL, TTC22, RP11-341N2.5, TRPA1, HPCA, PDZD7, PITX1,
RPL21P134, RPS23, RPL23AP61, RPS28, FSCN3, GPR37L1, RPL37A, RPS2P7, SAMD14, FOXQ1, PHLDA2, RNASEK-C17orf49, MTHFD2, PDGFC, RP11-356M20.2, MCUB, LIMA1, RAD9A, GS1-309P15.4, KMO, TREX2, ANO10, HOXC11, EGFL6, PPT2-EGFL8,
CNOT6LP1, RPL31P11, CDH4, DYNLT4, P2RX5-TAX1BP3, RABEPK, EIF5AL1, JDP2, CMTM7, TM4SF20, PTGR1, S100Z, RP11-112J1.1, SLC30A8, APOC1P1, RAB31, LENG9, RP11-312J18.5, UFM1, CLUL1, RPL23AP31, SLC19A1, RIPK2, CLEC1B, EGFL8

Transcription factor: HOXC8 (homeobox C8)
